Organism: Homo sapiens
Source: DisGeNET, all sources
Class: Finding

Score 0.1 to 0.3 (14):
ATP6V1A CNTN1 HNRNPK NFIX PEX6 CASK TP63 HYOU1 PUF60 SH2B1 TSPEAR SOX18 B3GALT6 EBF3

Disease: Oval face
UMLS: C1849025
